Generalized periodontitis
Homo sapiens, DisGeNET, all sources

UMLS: C4023560
Class: Disease or Syndrome

Score below 0.1, mostly text-mined (15):
- CAMP (cathelicidin antimicrobial peptide)
- CCR5 (C-C motif chemokine receptor 5)
- DEFB4A (defensin beta 4A)
- HLA-B (major histocompatibility complex, class I, B)
- IL1RN (interleukin 1 receptor antagonist)
- MMP7 (matrix metallopeptidase 7)
- MMP8 (matrix metallopeptidase 8)
- TLR2 (toll like receptor 2)
- TLR4 (toll like receptor 4)
- NME8 (NME/NM23 family member 8)
- DEFB103B (defensin beta 103B)
- IFNL1 (interferon lambda 1)
- GPR141 (G protein-coupled receptor 141)
- DEFB103A (defensin beta 103A)
- DEFB4B (defensin beta 4B)
